Kinase: CDK11B (cyclin dependent kinase 11B)
Species: Homo sapiens
Database: KEA3, ARCHS4.coexp library
Content: genes co-expressed with the kinase across public RNA-seq samples

Co-expressed genes (300):
EIF3A, HCFC1, SUPT5H, ZNF628, PPP1R18, MAP3K11, SF3A1, UBE2M, TTC7A, ARHGEF1, SKI, NDOR1, GGA3, CHTF18, GRK2, ANKRD11, REPIN1, CSNK1D, MINK1, SBF1, ERF, TCOF1, KIAA2013, ENGASE, MAFK,
FBRS, GSK3A, CLCN7, OGFR, SMG5, CCDC88B, PABPN1, DIAPH1, SUPT6H, GNAI2, SF1, XAB2, YBX1, CAMTA2, TGFB1, SETD1B, PARP10, MOGS, PXN, CHD3, GRINA, SH3BP5L, HDGF, HDAC10, CCAR2,
PKN1, EMD, UBALD2, ACIN1, FBXL19, MTA2, NOP53, ATXN7L3, POM121, MAZ, FMNL1, HNRNPL, INO80E, REXO1, NADK, SNAPC4, HNRNPAB, LMNB2, ATP13A1, NOP14, SCAF1, HNRNPUL2-BSCL2, ZNF865, SIPA1, PRR12,
RABL6, PRKCSH, PTMS, CPSF1, ZNF777, RAB35, TBC1D10B, GIT1, SEPTIN9, TNK2, SZRD1, NOC2L, HSF1, SCRIB, GAK, MDC1, SYMPK, NBEAL2, CDK11A, ZMIZ2, STK11, CARM1, MARK2, BTBD2, CENPB,
ARHGEF2, FBRSL1, GTF2F1, TNRC18, GNB1, AKAP17A, CSNK1G2, ATN1, PGAP6, PRKACA, PBX2, LENG8, PELP1, SSRP1, DHX38, CSK, POLR2A, TESK1, UPF1, LDB1, ZNF646, RANGAP1, BCL9L, SH3GL1, ARHGAP4,
PCBP1, CAPN15, CTDNEP1, CARMIL2, RARA, NELFB, MLLT6, EHBP1L1, PRR14, INPPL1, DNM2, DUS1L, TFE3, MTA1, ABCF1, TEPSIN, USF2, HNRNPUL2, PITPNM1, SH3BP1, DAZAP1, GLYR1, CCDC9, HNRNPUL1, DHX37,
RERE, TCF3, AP3D1, MAP7D1, DHX34, WDTC1, NACC1, INTS11, PPP1R12C, KMT2B, ARFGAP1, PNPLA6, KLF16, SLC2A4RG, ABHD17A, TOP1, HDAC7, PSMD3, SRRT, NCLN, TAOK2, DDX54, PLCB3, KDM5C, MAP2K2,
KIFC1, STAT6, GIGYF1, ELF4, U2AF2, SF3A2, ARAP1, NFKB2, PGGHG, ABCA7, TRABD, MLLT1, CLUH, CIZ1, SRRM2, CNOT3, GRK6, CDC37, RNF44, ARHGEF18, PABPC4, UBALD1, SRCAP, PHRF1, ILF3,
PACS1, INF2, HIRA, DGKZ, EFHD2, ATAD3A, TLE5, SART1, RPL28, PDAP1, TRAF7, PES1, SORBS3, MEF2D, POLD1, ZNF787, DCAF15, CLASRP, LMNB1, SDF4, TELO2, PLEKHM2, CHERP, MIB2, ZNF598,
TRIM28, NEURL4, PCNX3, POLRMT, STRN4, INCENP, CPSF7, BRD2, UBN1, CTDP1, FAM193B, ATXN2L, TAF1C, KMT2D, LMF2, UBTF, MAPKAPK2, TCIRG1, DOT1L, HNRNPM, BAZ2A, ZDHHC8, KHSRP, MED15, INTS1,
NCOR2, TMEM259, LRCH4, LONP1, RAVER1, PPM1G, TMC6, SLC9A1, PHF1, GNB2, TAF15, GATAD2A, CHAF1A, ZBTB7B, AXIN1, ANAPC2, MKNK2, CHMP4B, PRRC2A, ANP32A, RALY, TYK2, SBNO2, VARS1, SF3B2,
DVL1, WIZ, PPP1R9B, FUS, MAP2K7, TBKBP1, ZNF316, SETD1A, PPP6R1, MED25, MAPK8IP3, ZC3H18, AKT1S1, RHOT2, AP2A1, VASP, EML3, SNRNP70, EIF4G1, TACC3, BAG6, MYO9B, PTPN23, RAPGEF1, DENND4B
